Organism: Rattus norvegicus
Source: Rat Genome Database disease ontology annotations
Evidence codes: ISO sequence orthology

Genes annotated directly (2):
- Stt3a (STT3 oligosaccharyltransferase complex catalytic subunit A): ISO from OMIM; ISO from ClinVar PMID:23842455
- Cacna1d (calcium voltage-gated channel subunit alpha1 D): ISO from ClinVar

Disease: congenital disorder of glycosylation Iw
A congenital disorder of glycosylation I that is characterized by developmental delay, intellectual disability, failure to thrive, hypotonia and seizures and has material basis in homozygous mutation in the STT3A gene on chromosome 11q24.
Identifier: DOID:0080572
Synonyms: CDG1W; CDG Iw; CDGIw; CDG syndrome type Iw; congenital disorder of glycosylation 1w; congenital disorder of glycosylation type 1W
Parent terms: is a congenital disorder of glycosylation type I; is a autosomal recessive disease
